# box H/ACA snoRNP assembly

Organism: Gallus gallus
Source: Gene Ontology annotations
Aspect: biological process
Evidence codes: IBA biological aspect of ancestor; IEA electronic annotation

The aggregation, arrangement and bonding together of proteins and a box H/ACA snoRNA to form a box H/ACA small nucleolar ribonucleoprotein (snoRNP) complex.

Genes annotated directly (2):
- NAF1 (nuclear assembly factor 1 ribonucleoprotein): involved in, IEA; IBA
- SHQ1 (SHQ1, H/ACA ribonucleoprotein assembly factor): involved in, IEA; IBA

Identifier: GO:0000493
Synonyms: box H/ACA small nucleolar ribonucleoprotein complex assembly
Parent terms: is a small nucleolar ribonucleoprotein complex assembly
